Relations of Homo sapiens TBC1D10A in curated interaction databases, through Pathway Commons

TBC1D10A interacts with ACD (IntAct/BioGRID) [PMID 21044950]; ARF6 (BioGRID) [PMID 34079125]; BACH1 (BioGRID) [PMID 26496610]; CDH1 (BioGRID) [PMID 25468996]; CFTR (IntAct) [PMID 36012204]; CNOT11 (IntAct/BioGRID) [PMID 28514442, 33961781]; ESR1 (IntAct/BioGRID) [PMID 31527615]; ESR2 (BioGRID) [PMID 29509190]; EVA1B (BioGRID) [PMID 33961781]; EZR (IntAct/HPRD) [PMID 11285285, 20937695]; FERMT3 (BioGRID) [PMID 26496610]; FGL1 (IntAct/BioGRID) [PMID 26186194, 28514442, 33961781]; GABARAPL1 (BioGRID) [PMID 22354992]; HNF4A (BIND) [PMID 14988562]; HRAS (BioGRID) [PMID 30639242]; KCNK3 (IntAct) [PMID 36012204]; KRAS (IntAct/BioGRID) [PMID 30194290, 34079125]; MAP1LC3A (BioGRID) [PMID 22354992]; NHERF1 (IntAct/BioGRID/HPRD) [PMID 11285285, 20937695, 33961781]; NHERF2 (IntAct/BioGRID/HPRD) [PMID 11285285, 33961781]; NRAS (IntAct) [PMID 30194290]; PDE6D (IntAct/BioGRID) [PMID 30257685, 33961781]; PRKN (BioGRID) [PMID 35256949]; RHOB (BioGRID) [PMID 34079125]; SMAD3 (BioGRID) [PMID 26496610].
TBC1D10A interacts with TERF1 (IntAct/BioGRID) [PMID 21044950]; TERF2IP (IntAct/BioGRID) [PMID 21044950]; TEX13A (IntAct/BioGRID) [PMID 25416956, 32296183]; ZRANB1 (BioGRID) [PMID 35944360].